Organism: Homo sapiens
Source: Harmonizome dataset Sanger Dependency Map Cancer Cell Line Proteomics
Set type: cell line
Association: gene-cell line associations by differential expression of genes across cell lines
Measurement: protein expression by mass spectrometry

Higher abundance (99):
- NOM1 (nucleolar protein with MIF4G domain 1)
- LOC105373961
- PRPF4 (pre-mRNA splicing tri-snRNP complex factor PRPF4)
- PWP1 (PWP1 homolog, endonuclein)
- LYAR (Ly1 antibody reactive)
- DDX21 (DExD-box helicase 21)
- TOP1 (DNA topoisomerase I)
- NOP2 (NOP2 nucleolar protein)
- NOP16 (NOP16 nucleolar protein)
- CYB5B (cytochrome b5 type B)
- NDUFAF2 (NADH:ubiquinone oxidoreductase complex assembly factor 2)
- ERAL1 (Era like 12S mitochondrial rRNA chaperone 1)
- AFG3L2 (AFG3 like matrix AAA peptidase subunit 2)
- LAS1L (LAS1 like ribosome biogenesis factor)
- TIMM44 (translocase of inner mitochondrial membrane 44)
- PHB1 (prohibitin 1)
- EXOSC1 (exosome component 1)
- EXOSC6 (exosome component 6)
- PELP1 (proline, glutamate and leucine rich protein 1)
- NPM1 (nucleophosmin 1)
- WDR46 (WD repeat domain 46)
- RBM34 (RNA binding motif protein 34)
- EXOSC5 (exosome component 5)
- TIMM17A (translocase of inner mitochondrial membrane 17A)
- RRP15 (ribosomal RNA processing 15 homolog)
- NUCLEOLIN (nucleolin multifunctional protein)
- HCCS (holocytochrome c synthase)
- MRPL44 (mitochondrial ribosomal protein L44)
- MRPL19 (mitochondrial ribosomal protein L19)
- DDX47 (DEAD-box helicase 47)
- DDX41 (DEAD-box helicase 41)
- NGDN (neuroguidin)
- ABHD6 (abhydrolase domain containing 6, acylglycerol lipase)
- TNFRSF6B (TNF receptor superfamily member 6b)
- MKI67 (marker of proliferation Ki-67)
- NIP7 (nucleolar pre-rRNA processing protein NIP7)
- SLC38A2 (solute carrier family 38 member 2)
- DDX10 (DEAD-box helicase 10)
- SLC4A7 (solute carrier family 4 member 7)
- PTBP1 (polypyrimidine tract binding protein 1)
- USP47 (ubiquitin specific peptidase 47)
- RRP1B (ribosomal RNA processing 1B)
- EXOSC10 (exosome component 10)
- NOL7 (nucleolar protein 7)
- MED13 (mediator complex subunit 13)
- PRPF40A (pre-mRNA processing factor 40A)
- EFTUD2 (elongation factor Tu GTP binding domain containing 2)
- CCDC71L (coiled-coil domain containing 71 like)
- TRIP12 (thyroid hormone receptor interactor 12)
- UTP18 (UTP18 small subunit processome component)
- MPHOSPH10 (M-phase phosphoprotein 10)
- EXOSC2 (exosome component 2)
- UTP3 (UTP3 small subunit processome component)
- WDR43 (WD repeat domain 43)
- DNTTIP2 (deoxynucleotidyltransferase terminal interacting protein 2)
- RAP2B (RAP2B, member of RAS oncogene family)
- AIFM1 (apoptosis inducing factor mitochondria associated 1)
- GPATCH4 (G-patch domain containing 4 (gene/pseudogene))
- CTNNBIP1 (catenin beta interacting protein 1)
- ENDOG (endonuclease G)
- SMCHD1 (structural maintenance of chromosomes flexible hinge domain containing 1)
- UTP14A (UTP14A small subunit processome component)
- PODXL (podocalyxin like)
- MPHOSPH6 (M-phase phosphoprotein 6)
- C20orf204 (chromosome 20 open reading frame 204)
- RAB27B (RAB27B, member RAS oncogene family)
- PUM3 (pumilio RNA binding family member 3)
- MTO1 (mitochondrial tRNA translation optimization 1)
- GNL2 (G protein nucleolar 2)
- YME1L1 (YME1 like 1 ATPase)
- GNL3 (G protein nucleolar 3)
- WDR18 (WD repeat domain 18)
- MLF2 (myeloid leukemia factor 2)
- MRPL9 (mitochondrial ribosomal protein L9)
- CDK18 (cyclin dependent kinase 18)
- SNRNP40 (small nuclear ribonucleoprotein U5 subunit 40)
- RRP1 (ribosomal RNA processing 1)
- RRP9 (ribosomal RNA processing 9, U3 small nucleolar RNA binding protein)
- WDR12 (WD repeat domain 12)
- SMPD1 (sphingomyelin phosphodiesterase 1)
- TIMM50 (translocase of inner mitochondrial membrane 50)
- AHCTF1 (AT-hook containing transcription factor 1)
- PES1 (pescadillo ribosomal biogenesis factor 1)
- TFB2M (transcription factor B2, mitochondrial)
- NDUFB11 (NADH:ubiquinone oxidoreductase subunit B11)
- ATAD3B (ATPase family AAA domain containing 3B)
- RBM28 (RNA binding motif protein 28)
- FNIP2 (folliculin interacting protein 2)
- PPAN (peter pan homolog)
- WDR36 (WD repeat domain 36)
- ESF1 (ESF1 nucleolar pre-rRNA processing protein)
- MYBBP1A (MYB binding protein 1a)
- PHB2 (prohibitin 2)
- FBL (fibrillarin rRNA 2'-O-methyltransferase)
- MMP27 (matrix metallopeptidase 27)
- NDUFAF3 (NADH:ubiquinone oxidoreductase complex assembly factor 3)
- RBM25 (RNA binding motif protein 25)
- SURF6 (surfeit 6)
- OXA1L (OXA1L mitochondrial inner membrane insertase)

Lower abundance (96):
A2M, ACTA2, AGA, ANKH, ARFGAP2, ARFIP2, ARHGAP29, ARIH2, ARL14EP, ATP6V1D, AVL9, BCR, CAB39L, CACNA2D1, CAPZA2, CDK6, CHMP2B, CHMP4B, CLDN12, CLN5, COMMD2, COXFA4L3, CPNE1, DCP1A, DCTN5,
DNAH5, DUSP12, ELP5, ENPP1, ERAP1, EXOC3, FAM91A1, FERMT2, GNAI1, GORASP2, GRB7, HDIP1, HUWE1, ISG15, KMT2B, LDHB, LGALSL, LGMN, LOC105378759, LRRC34, MANF, MARCKS, MISP, NCOR2, NDFIP1,
NELFCD, NFYB, NNT, OXLD1, PFDN4, PGM2, PHACTR4, PITPNA, POMT2, PPP2R1B, PRR36, RAB7B, RABEP2, RAD18, RALGAPB, RUSC1, SCLY, SETD3, SFXN3, SLC7A3, SMARCB1, SMARCC2, SMARCE1, SNX22, SNX30,
SPTBN2, SS18, STK36, TAB1, TBC1D5, TCEAL4, TLE3, TMOD3, TPM3, TRIO, TRIOBP, TRMT11, TRMT61B, UBE2B, UBE2D3, USP1, USP48, VPS51, ZBTB40, ZCCHC3, ZFYVE1

Gene set: MIA-PaCa-2
cell line derived from Pancreatic Carcinoma Tumour (Cell Model Passports, SIDM00505)
Link: https://cellmodelpassports.sanger.ac.uk/passports/SIDM00505
